Organism: Homo sapiens
Source: ChEA3 tissue library, lymphatic
Content: genes co-expressed with the factor in samples of this tissue

Co-expressed genes (300):
LACC1, CSF2RB, ERI1, CSNK2B, GYG1, MAD2L2, ACAA2, PLIN2, ASB2, ETV7, B4GALNT1, CISH, TXNDC17, FBXO6, RAB8A, PSAT1P1, TRPA1, IKZF4, HMSD, LINC02694, ALDOC, RRM2, AIFM2, GPI, TANK,
ALOX5AP, MB21D2, ISOC1, IRF5, IL26, BHLHE40, CCDC74B, RHEBL1, TGM5, CTSC, TPI1, RGS6, VCF1, GDE1, NEK2P4, LINGO4, SMPD4, LHX1, LTA, AC254944.1, HAVCR2, LZTS1, GBP5, ID2, CRISPLD1,
MTHFD2, HSPA2, ENO1, IL32, CETN4P, ALDOA, BLVRA, NOD2, CXCR6, PGK1, GPAT3, RP11-154D3.1, GAPDHP74, APOL4, ADRB2, GU182353.1, RP11-307P22.1, SMCO4, MMD, RAB33A, AD000671.6, BCKDK, NCF4, CYP26A1, ASNSP1,
EIF4EP2, PSMA1, FASLG, PGD, MAD2L1BP, RP11-298A10.2, ALAS1, TXNDC12, BAK1, SV2A, IFI27L1, EIF1AXP1, KIR2DL4, FES, CCDC74A, ATP6V1E1, USB1, KCNK13, PGAM1, RNF4, RNF157, EDC3, NUDT5, GZMB, CASP3,
SNW1, GAPDHP75, YARS1, BLM, SLC35F6, PSTPIP2, FOXB1, DRAXIN, GZMA, CKAP2L, PSMA6, SHMT2, OSTF1P1, DPP4, LILRP2, KCNAB2, PTGER3, H2AZ1, NTRK2, PRF1, MRPS6, ARID3B, EIF3FP3, ADGRG3, RP11-546B8.1,
NDFIP2, LPXN, CD58, CTC-487M23.8, CCL1, SLAMF7, CENPCP1, PIM1, SPSB2, SMIM9, TAP1, IFNG, ENPP6, CYP27B1, POC1A, SLAMF1, TPMT, CTD-2647E9.1, CCNA1, TMEM106C, EBP, RPS6KA5, PRELID1P1, CCND2, NCR2,
SYT11, ACTBP14, MPP1, PPFIA4, PSMA3, FCER1G, MYO1G, UBR7, LRR1, UBE2T, HCCS, STX11, PIK3R5, AURKB, TPI1P4, AC005822.1, NPBWR1, MZT1, CASR, KCNK3, PSME2, HYCC1, CCR5, UROS, LIMK2,
GAPDHP64, CHCHD2, ELOVL6, ATP8B4, AK4P1, MTM1, FAHD2B, SMOX, RAP1BP3, VDR, TNFRSF18, STAMBPL1, LPCAT3, LDHA, HIGD1A, SHKBP1, ACAT2, CEP15, TXN, GAPDHP21, CYP2D7, IL33R, RP11-149F8.3, SELPLG, VDAC3,
SQOR, PSAT1, CTD-2616J11.11, PSMD14, CCR1, SH3BGRL3, IRF1, MORN2, RP1-145M24.1, PTTG1, TMEM200A, IL12RB1, OXNAD1, NINJ1, UQCRFS1P1, IGHEP2, RAP1B, EGLN3, RP11-81B10.2, IL2RB, RP11-196I18.3, PAK1, RP11-374M1.7, TRPT1, ASF1B,
PSME2P2, NCR3, OSTF1, SURF4, DCPH1, RANP7, ARPC2, KIAA1217, NRM, TNF, IVNS1ABP, RP11-615J4.4, UBA52P6, SFXN1, ETV3L, PSMD5, PLEKHB2, WDR54, AC243687.1, CMTM6, APOOP1, GAPDHP19, SLC31A2, MYO18B, FTH1P3,
AC006014.7, RP11-64K7.1, TADA3, PGDP1, GGTLC1, AL121578.5, HTATSF1P2, GAPDHP32, RPL7AP73, RP11-61L23.2, OTUD7A, CASP9, ACYP1, PGM1, U47924.6, POC1B, ATP5MC3, ST8SIA4, RAC2, PKMP5, GZMOP, RP11-12M9.4, TM6SF1, CLDND1, SIGLECL1,
RP13-26D14.2, ACOT4, MYCBP, PSMB8, ANKUB1, ENO1P1, CTSH, RNASEK, RP11-849F2.10, PSMC2, NARF, CD86, TMEM273, KPNA2, UBE2C, ACTG1P11, ACTG1P2, DOK6, LGMNP1, AC108868.3, MAPKAPK3, CTD-2158P22.4, SOCS2, TREML1, UCP2

Transcription factor: MSC (musculin)
